Organism: Homo sapiens
Source: Harmonizome dataset GeneRIF Biological Term Annotations
Set type: biological term
Association: gene-biological term associations from literature-supported statements describing functions of genes
Measurement: association by literature curation

Genes (70):
AFF2, APOE, ATM, ATR, BDNF, CAMK4, CAPRIN1, CCR2, CEBPD, CHEK1, CHEK2, CPEB1, CRHR1, CSMD1, CYFIP2, DAB1, DCLRE1B, DICER1, EEF1A1, FANCD2, FANCI, FHIT, FMR1, FRA11A, FRA16D,
FRA1E, FRA1H, FRA2G, FXR1, GABRA1, GRM5, HIF1A, IDH1, IDH2, IGF2BP1, IL10, KIT, KRT14, KRT5, LMNA, MCRS1, MMP9, MTOR, NOS1, NPR2, NTRK2, PAK1, POLH, PRKDC, PROP1,
RCAN1, RECQL, RET, SEMA3F, SLC1A3, SOD2, SPART, SPIDR, STAU1, TARDBP, TDRD3, TERF1, TERT, TMEM185A, TOP1, TOP2A, VEGFA, WNT7A, WRN, WWOX

Set: fragile
